Organism: Rattus norvegicus
Source: Alliance of Genome Resources disease annotations
Evidence codes: IEA electronic annotation

Associated genes (1):
- Gdf5 (growth differentiation factor 5): implicated via orthology, IEA based on GDF5 (Hsa), Gdf5 (Mmu)

Disease: brachydactyly type C
A brachydactyly characterized by rachymesophalangy of the index, middle and little fingers, hyperphalangy of the index and middle finger, and shortening of the 1st metacarpal that has material basis in heterozygous mutation in the GDF5 gene on chromosome 20q11.
Identifier: DOID:0110970
Synonyms: BDC; brachydactyly, Haws type
Parent terms: is a brachydactyly; is a autosomal dominant disease
